# adult antennal lobe projection neuron DM6 adPN

Organism: Drosophila melanogaster
Source: Alliance of Genome Resources curated wild-type expression

Adult uniglomerular antennal lobe projection neuron from the ad neuroblast lineage with dendrites that mainly innervate antennal lobe glomerulus DM6. This is the 11th cell type to be generated post-embryonically by neuroblast ALad1 (Yu et al., 2010). There are around three of these per hemisphere, they fasciculate with the medial antennal lobe tract and they are cholinergic (Yu et al., 2010; Bates et al., 2020).

Genes expressed here (3):
- acj6 (abnormal chemosensory jump 6): (adult stage, in situ reporter) PMID:20808769; (adult stage, immunohistochemistry) PMID:17276922
- Chi (Chip): (adult stage, immunohistochemistry) PMID:17276922
- tup (tailup): (adult stage, immunohistochemistry) PMID:17276922

Identifier: FBbt:00067360
Synonyms: DM6 adPN; DM6_adPN
Parent terms: is a secondary neuron; is a adult olfactory projection neuron; is a antennal lobe projection neuron to mushroom body; is a adult antennal lobe projection neuron to lateral horn; is a adult cholinergic neuron; is a adult uniglomerular antennal lobe projection neuron adPN
